Tgm2
Rattus norvegicus, miEAA, miRTarBase mature

microRNAs (2):
rno-miR-181a-5p, rno-miR-218a-5p
